# STT3A

Organism: Homo sapiens
Source: Harmonizome dataset Pathway Commons Protein-Protein Interactions
Set type: interacting protein
Association: protein-protein associations from low-throughput or high-throughput protein-protein interaction data
Measurement: association by data aggregation

STT3A, subunit of the oligosaccharyltransferase complex (catalytic).  (NCBI Entrez Gene Database, 3703)

Genes (630):
SLC25A11, POLDIP2, XPO1, MED14, ERO1A, FANCD2, SPTLC2, LAMP1, GUSB, LETM1, SUMF1, UBA52, HJURP, PGAM5, TECR, SLC1A5, RAB8A, DDX41, HUWE1, P4HTM, RUVBL2, MYO1B, POFUT4, ATP5MK, SLC2A1,
FAR1, DNAJB12, VAC14, RAB11A, DHRS7, IRAK1, ACSL4, PHB2, CLPTM1, ANKHD1, STUB1, PODXL2, ATP5F1C, PGRMC2, GOLT1B, MTA1, TBK1, PCBP2, DDX20, MYO1C, HSPA8, CLASP1, RAB13, PGRMC1, TM9SF2,
SCO2, CD44, GPAM, ARAF, IRAK2, RAI14, HSPA13, MDN1, GTF3C1, MBD3, ATAD3B, LPGAT1, HECTD1, IMMT, SHOC2, HIGD1A, AMFR, KPNA2, CLU, MAT2A, THOC2, EPRS1, PSMD3, RPL31, RBBP7,
ACP2, POLG, TNPO1, TNXB, RPL7, ENOX2, RPS27, RBSN, GTF3C6, EMD, AFG3L2, DNASE2, NUP205, RB1, SLC3A2, GTF3C5, NCAPG, TCERG1, SMC4, GNS, PRKAR2A, FKBP8, ESYT2, CLPP, IARS1,
SCARB1, MED9, DNAJA2, DHX9, CCT2, CNNM3, PI4KA, TMX1, ATP5F1B, E2F3, DHX33, SLC27A4, MAIP1, UBE3C, HNRNPU, GBA1, KRT14, NUP210, EMC1, PCLO, STAT3, LARS1, SLC16A1, DNAJA1, IMPA1,
NLRX1, YIPF5, DPP7, CCT3, RFC1, YWHAQ, FOXK1, GATAD2A, CANX, STOM, SLC25A33, EFTUD2, YWHAB, RAB1B, DSG1, PPP6C, EPHX1, DDX21, EIF3B, PHGDH, RAB2A, TUBB2B, WRN, RPL23, NOMO1,
POLR2H, RFC3, ECPAS, LYPLAL1, COQ8A, PHB1, KAT2A, KRT1, SMPD4, RPL3, NIPSNAP1, RAB4A, DHRS7B, TMPO, HELLS, SETD3, TRAP1, TARS2, MTDH, SCCPDH, ZC3H12A, RDH13, MSH2, FDFT1, TMEM161A,
NUMA1, AKAP8, FASTKD5, MARS1, STT3B, TSPEAR, HADHA, UBE2S, MSH6, BTD, CLN6, RAD23B, PLOD2, NDUFS1, MLF2, ITGA5, SPTLC1, AP1G1, LNPEP, XPOT, GDPD1, CLPTM1L, INTS5, CHD4, CLN5,
RAB6A, TMED10, SLC25A19, ADGRE5, INTS3, POLR2A, TCP1, MON2, ARL8B, MED4, SPAG5, RPN2, ACOT8, TBC1D15, CPT1A, TUBB, XPO5, AGPS, DARS1, PSAP, GAA, DYNC1LI1, HAX1, FANCI, NSDHL,
IMPDH2, ACADS, MTX1, NOP58, AURKB, ATAD3A, COPB2, ATP5F1A, SLC25A4, HLA-C, HNF4A, CCT6A, BAG3, ITGB1, TIMM13, VDAC1, ITM2C, MED29, SGPL1, ASPH, NUP93, NCEH1, STAT1, FBXO6, FARSA,
TPP1, TUBB3, PRPF8, MED13, DYNC1LI2, RPL14, RPL6, SLC25A21, SDF4, KDELR2, LAMA5, TM9SF4, NUCLEOLIN, COPG2, RDH11, COLGALT1, FBN1, TRRAP, SLC16A3, SLC25A1, TFRC, VIM, ADGRF5, GPAT4, LRPPRC,
PLOD1, SDF2L1, ATXN10, CLCC1, SLC39A14, TRIM23, CYP51A1, ZNF300, ZC3H12C, RCN2, RPL21, COMT, ATP1B3, GNPAT, ELOC, CCT4, YWHAG, PRKDC, PIGN, NOC2L, TARDBP, RHOT1, SRP68, SCAMP3, NDUFA8,
PIGT, RHOT2, GOLGA2, IPO7, PLXNB2, ITGAV, SARM1, OSGEP, ABCC1, CEBPZ, SLC7A5, A2M, TMEM33, CCNC, LMAN2, SMARCA1, SLC25A6, GANAB, SSR4, RAB7A, SF3B3, ESYT1, PSMC6, ECE1, HM13,
LMNA, RHBDD2, NCSTN, TBCD, CD276, CTSD, LRRC59, SUN2, IFIH1, PCYOX1, GLUD1, OST4, LZTR1, PGAP1, ELAVL1, YTHDF1, NOLC1, M6PR, PTOV1, TAF1, TMCO1, TXNDC15, CLPB, STAT2, CEPT1,
FOXK2, GTF3C3, HSPA6, P4HA1, ATP1A1, CDIPT, MED8, ATP2B4, TRIM28, RAB5B, MOGS, MAN2B1, ATP5MF, UNC93B1, CERS1, GLMN, GHITM, CCDC9, UNC45A, CTNNA1, AIFM1, TUBB6, TUBA1A, ATR, TRAF6,
RPL5, HSPA5, ADNP, INTS6, RTN4, NAT10, SCD, USP7, B3GNT1, SERPINA1, MED24, ASAH1, HSPA4L, RPS7, IQSEC1, GCN1, ZC3H11A, AKAP8L, HSPH1, LMBR1, LGALS3BP, SEC22B, LAMP2, NOTCH3, CYB5R3,
HEXA, MAD2L1, MED12, LTN1, CCDC85C, STIP1, YWHAE, CSTF1, SSR1, CAD, EIF3H, SEC61A1, SLC39A7, NDUFS2, PELO, RPL24, S100A11, TUBB4B, ALG1, KLHDC2, DDB1, VCP, IPO8, SUCLA2, MTA2,
CLGN, CCT5, GTPBP2, FAF2, EEF1A1, POLR2B, NPLOC4, PARP1, AGK, TPBG, PSMC5, COXFA4, PIGS, RUVBL1, SURF4, DDOST, CDK19, HSPA4, TUBA1B, NPC1, HLTF, PPT1, IRS4, DPM1, BCAP31,
TREML2, MED13L, PIKFYVE, TIMM50, UBC, SLC25A22, LBR, TCF7L2, OSBPL8, FKBP10, SACM1L, TOMM22, TUBA1C, P3H1, COPA, TUBB4A, PLA2G15, TP53, TOMM70, FKBP9, DDX6, RPS3, HSPA1B, RARS1, SMC1A,
LPCAT1, DNAJB11, IQCB1, SEL1L, PTGES2, TIMM23, SLC25A12, TRIP13, ZNF148, SLC25A3, SESTD1, MED26, TTI1, ATP5PO, PPP2CA, COPB1, HACD3, MYO6, CD36, HSD17B12, CD109, ACSL3, PLOD3, DNAJA4, ATP2A2,
HSPBP1, HYOU1, VAT1, EIF3I, LAMC1, RAB14, SLC25A13, ALB, TUFM, L1CAM, PMM1, WDR6, ACSL1, DOCK8, ALDH3A2, SNRPF, COL5A1, TIRAP, RPL13, MYBBP1A, HSPD1, ITGA3, RPLP0, BSG, LAGE3,
TM9SF3, SSR3, SCFD1, ATP6AP1, SNRNP200, GPD2, SRP72, SFMBT1, TMX3, SPNS1, MAGED2, NUP98, MED27, MED25, MATR3, MAGED1, EYS, SRPRB, CTNNB1, MTHFD2, DNAJB1, SIAE, TRAFD1, RPS27L, PTPN1,
MED15, CSDE1, PPP6R3, GCDH, MGME1, CDC42EP1, PPP2R5C, CAPRIN1, WRNIP1, CIP2A, DYNC1I2, KDM1A, SGSH, CFL1, RPN1, BTN2A1, MED16, RPL18, TMEM259, KRT9, HEATR1, ATP5PB, HNRNPM, YME1L1, RPL29,
SP1, STING1, TIMMDC1, GLMP, PSMC2, MBOAT7, AUP1, PIGR, ARFGEF2, APMAP, HNRNPH1, SDHA, NFXL1, VPS37C, DHCR7, SLC25A10, HSPA9, SCARB2, RAB5C, NDUFS3, PPP2R5E, AGPAT5, CRTAP, XRCC5, YWHAZ,
IGF2R, NCLN, ARFGEF1, MARCKS, MED20, ADRM1, L3MBTL3, BAG2, SMC3, MICOS13, YIPF3, TMED9, MED23, SLC25A5, ALPI, FOLR1, CDC37, SEC61B, HNRNPF, MED17, ZBED4, CCDC47, ERP44, PYCR2, TOR1AIP1,
RPLP1, XRCC6, DYNC1H1, CLPX, AHCTF1

Link: http://www.ncbi.nlm.nih.gov/gene/3703
